Organism: Arabidopsis thaliana
Source: Gene Ontology annotations
Aspect: molecular function
Evidence codes: IBA biological aspect of ancestor; IDA direct assay; IEA electronic annotation; ISS sequence or structural similarity

Genes annotated directly (6):
- AT1G64190 (6-phosphogluconate dehydrogenase family protein): enables, IEA; IBA
- AT3G02360 (6-phosphogluconate dehydrogenase family protein): enables, IEA; IBA
- AT5G41670 (6-phosphogluconate dehydrogenase family protein): enables, IEA; IBA
- FK (Ergosterol biosynthesis ERG4/ERG24 family): enables, ISS
- GAPA (glyceraldehyde 3-phosphate dehydrogenase A subunit): enables, IDA PMID:16258009; IEA
- PYD1 (pyrimidine 1): enables, IBA

Genes annotated directly: enables, IEA (62):
FMO GS-OX4, YUC7, AT5G45180, GAPCP-1, HEMA2, AT2G21550, GAPC1, AT5G07800, AT1G71180, YUC6, YUC9, GAPCP-2, AT4G20930, YUC2, AT1G63340, G6PD4, GAPB, G6PD3, AT1G63370, YUC8, AT1G71170, PHS1, AT1G12130, G6PD6, AT3G02280,
GLYR1, G6PD1, YUC3, AT1G62600, AT5G61290, FMO GS-OX1, FMO GS-OX2, GAPC2, AK-HSDH II, AT1G18270, YUC10, G6PD5, MEE32, ATR1, AT2G04137, YUC11, G6PD2, AT1G14810, FMO GS-OX3, FMO1, GR1, NOGC1, YUC1, GAPA-2, HEMA3,
ATR2, AT1G63390, GLYR2, YUC5, FMO, AK-HSDH I, HEMA1, AT1G12160, GR, FMO GS-OX5, AT4G29120, AT1G62620

Further genes annotated to more specific terms (10):
- AT2G19940 (Putative N-acetyl-gamma-glutamyl-phosphate reductase)
- AT3G59890 (Dihydrodipicolinate reductase, bacterial/plant)
- PLR1 (NAD(P)-linked oxidoreductase superfamily protein)
- AKR4C8 (NAD(P)-linked oxidoreductase superfamily protein)
- AT2G44040 (Dihydrodipicolinate reductase, bacterial/plant)
- AT3G58610 (ketol-acid reductoisomerase)
- ChlAKR (NAD(P)-linked oxidoreductase superfamily protein)
- TSC10B (NAD(P)-binding Rossmann-fold superfamily protein)
- DXR (1-deoxy-D-xylulose 5-phosphate reductoisomerase)
- TSC10A (NAD(P)-binding Rossmann-fold superfamily protein)

GO term: NADP binding
Binding to nicotinamide-adenine dinucleotide phosphate, a coenzyme involved in many redox and biosynthetic reactions; binding may be to either the oxidized form, NADP+, or the reduced form, NADPH.
Identifier: GO:0050661
Synonyms: nicotinamide adenine dinucleotide phosphate binding
Parent terms: is a adenyl nucleotide binding
Child terms with annotated genes: NADP+ binding (3); NADPH binding (7)
